Organism: Xenopus tropicalis
Source: Alliance of Genome Resources disease annotations
Evidence codes: IEA electronic annotation

Associated genes (151):
- ngf: marker via orthology, IEA based on NGF (Hsa)
- xbp1: marker via orthology, IEA based on Xbp1 (Rno)
- ppdpf: implicated via orthology, IEA based on Ppdpf (Mmu)
- acaca: marker via orthology, IEA based on Acaca (Rno)
- aldh1l2: implicated via orthology, IEA based on Aldh1l2 (Mmu)
- LOC116408033 (interferon omega-1-like): marker via orthology, IEA based on IFNA2 (Hsa)
- apoe (apolipoprotein E): implicated via orthology, IEA based on Apoe (Rno)
- fto: marker via orthology, IEA based on Fto (Rno)
- ppargc1a: implicated via orthology, IEA based on PPARGC1A (Hsa); IEA based on Ppargc1a (Rno)
- foxo1: implicated via orthology, IEA based on Foxo1 (Rno)
- abcg8: marker via orthology, IEA based on Abcg8 (Rno)
- sirt6: marker via orthology, IEA based on Sirt6 (Rno)
- sirt2 (sirtuin 2): implicated via orthology, IEA based on Sirt2 (Rno)
- ube2b: implicated via orthology, IEA based on Ubc6 (Dme)
- lep: marker via orthology, IEA based on LEP (Hsa), Lep (Rno) | implicated via orthology, IEA based on Lep (Mmu)
- tlr2 (toll like receptor 2): marker via orthology, IEA based on Tlr2 (Rno)
- ppargc1b: marker via orthology, IEA based on Ppargc1b (Rno)
- mlycd: marker via orthology, IEA based on Mlycd (Rno)
- srebf1: marker via orthology, IEA based on Srebf1 (Rno) | implicated via orthology, IEA based on SREBF1 (Hsa)
- insr: marker via orthology, IEA based on Insr (Rno) | implicated via orthology, IEA based on Insr (Rno)
- mhc1-uba14: implicated via orthology, IEA based on HFE (Hsa)
- abcc2: implicated via orthology, IEA based on ABCC2 (Hsa)
- mlxipl: marker via orthology, IEA based on Mlxipl (Rno)
- acacb (acetyl-CoA carboxylase beta): marker via orthology, IEA based on Acacb (Rno)
- pla2g7: marker via orthology, IEA based on PLA2G7 (Hsa)
- slc22a5: marker via orthology, IEA based on Slc22a4 (Rno), Slc22a5 (Rno)
- mfn2: marker via orthology, IEA based on Mfn2 (Rno)
- pklr: marker via orthology, IEA based on Pklr (Rno)
- col1a1 (collagen, type I, alpha 1): implicated via orthology, IEA based on Col1a1 (Rno)
- becn1: marker via orthology, IEA based on Becn1 (Rno)
- dmbt1l (deleted in malignant brain tumors 1 protein like): marker via orthology, IEA based on CD163 (Hsa)
- igf1: marker via orthology, IEA based on Igf1 (Rno)
- retn.3: marker via orthology, IEA based on Retn (Rno)
- gsr: marker via orthology, IEA based on Gsr (Rno)
- g6pd: marker via orthology, IEA based on G6pd (Rno)
- vdr: marker via orthology, IEA based on VDR (Hsa)
- nr1h4: marker via orthology, IEA based on Nr1h4 (Rno)
- atg7: marker via orthology, IEA based on Atg7 (Rno)
- aldh2: implicated via orthology, IEA based on ALDH2 (Hsa)
- sirt4: marker via orthology, IEA based on Sirt4 (Rno)
- LOC100491706: implicated via orthology, IEA based on Nlrp3 (Mmu)
- atp5f1a (ATP synthase F1 subunit alpha): implicated via orthology, IEA based on Atp5f1a (Rno)
- adipor2: marker via orthology, IEA based on ADIPOR2 (Hsa); IEA based on Adipor2 (Rno) | implicated via orthology, IEA based on ADIPOR2 (Hsa)
- ccr2: implicated via orthology, IEA based on CCR2 (Hsa)
- irs2: marker via orthology, IEA based on Irs2 (Rno)
- jak2: implicated via orthology, IEA based on Jak2 (Rno)
- mhc1-uda: implicated via orthology, IEA based on HFE (Hsa)
- acadm: marker via orthology, IEA based on Acadm (Rno)
- mhc1-uba13: implicated via orthology, IEA based on HFE (Hsa)
- akt1: implicated via orthology, IEA based on AKT1 (Hsa) | marker via orthology, IEA based on Akt1 (Rno)
- serpine1: marker via orthology, IEA based on SERPINE1 (Hsa)
- sod2: implicated via orthology, IEA based on SOD2 (Hsa)
- lepr: implicated via orthology, IEA based on LEPR (Hsa), Lepr (Mmu); IEA based on LEPR (Hsa)
- ubr2: implicated via orthology, IEA based on Ubr1 (Dme)
- gstk1: marker via orthology, IEA based on Gstk1 (Rno)
- nampt: marker via orthology, IEA based on Nampt (Rno)
- lpl: implicated via orthology, IEA based on Lpl (Rno)
- mr1l (major histocompatibility complex, class I-related like): implicated via orthology, IEA based on HFE (Hsa)
- hadha: marker via orthology, IEA based on Hadha (Rno)
- slc22a4 (solute carrier family 22 (organic cation/zwitterion transporter), member 4): marker via orthology, IEA based on Slc22a4 (Rno), Slc22a5 (Rno)
- dgat2: marker via orthology, IEA based on Dgat2 (Rno) | implicated via orthology, IEA based on DGAT2 (Hsa)
- mhc1-uba7.2: implicated via orthology, IEA based on HFE (Hsa)
- mhc1-uba2.2: implicated via orthology, IEA based on HFE (Hsa)
- htr2a: marker via orthology, IEA based on HTR2A (Hsa)
- tg: implicated via orthology, IEA based on TG (Hsa)
- sirt1: marker via orthology, IEA based on Sirt1 (Rno); IEA based on SIRT1 (Hsa)
- ezh2: marker via orthology, IEA based on Ezh2 (Rno)
- mhc1-uba7.6: implicated via orthology, IEA based on HFE (Hsa)
- samm50 (SAMM50 sorting and assembly machinery component): implicated via orthology, IEA based on SAMM50 (Hsa)
- nfe2l2 (NFE2 like bZIP transcription factor 2): implicated via orthology, IEA based on Nfe2l2 (Rno)
- il10: marker via orthology, IEA based on IL10 (Hsa)
- LOC108644478: implicated via orthology, IEA based on Nlrp3 (Mmu)
- plin2 (perilipin 2): implicated via orthology, IEA based on Lsd2 (Dme)
- adamts13: marker via orthology, IEA based on Adamts13 (Rno)
- mapk8: marker via orthology, IEA based on Mapk8 (Rno)
- LOC101734074: implicated via orthology, IEA based on IFNL4 (Hsa)
- ucp2: marker via orthology, IEA based on UCP2 (Hsa), Ucp2 (Rno) | implicated via orthology, IEA based on Ucp2 (Rno)
- LOC116411652 (retinoic acid receptor responder protein 2-like): marker via orthology, IEA based on RARRES2 (Hsa), Rarres2 (Rno)
- irs1: marker via orthology, IEA based on Irs1 (Rno)
- hamp: marker via orthology, IEA based on HAMP (Hsa), Hamp (Rno)
- LOC101734278: implicated via orthology, IEA based on Lsd2 (Dme)
- LOC100493406: implicated via orthology, IEA based on Nlrp3 (Mmu)
- ide: marker via orthology, IEA based on Ide (Rno)
- aco1: implicated via orthology, IEA based on Aco1 (Rno)
- gpam: marker via orthology, IEA based on Gpam (Rno)
- stat3.2: implicated via orthology, IEA based on Stat3 (Rno)
- ccl5: marker via orthology, IEA based on CCL5 (Hsa); IEA based on Ccl5 (Rno) | implicated via orthology, IEA based on Ccl5 (Rno)
- mhc1-uba5 (major histocompatibility complex, class 1, UB alpha chain, subfamily 5): implicated via orthology, IEA based on HFE (Hsa)
- nts: marker via orthology, IEA based on NTS (Hsa)
- hmgcr: marker via orthology, IEA based on Hmgcr (Rno)
- krt18: marker via orthology, IEA based on KRT18 (Hsa), Krt18 (Rno)
- slc27a4: implicated via orthology, IEA based on Fatp2 (Dme)
- acadvl: marker via orthology, IEA based on Acadvl (Rno)
- mhc1-uca: implicated via orthology, IEA based on HFE (Hsa)
- sirt3: implicated via orthology, IEA based on Sirt3 (Rno)
- ube2a: implicated via orthology, IEA based on Ubc6 (Dme)
- mhc1-uba7.5: implicated via orthology, IEA based on HFE (Hsa)
- il1b: implicated via orthology, IEA based on IL1B (Hsa)
- mttp: implicated via orthology, IEA based on MTTP (Hsa)
- adipoq: implicated via orthology, IEA based on ADIPOQ (Hsa) | marker via orthology, IEA based on ADIPOQ (Hsa), Adipoq (Rno); IEA based on ADIPOQ (Hsa)
- gpt: marker via orthology, IEA based on GPT (Hsa)
- LOC116411653: marker via orthology, IEA based on RARRES2 (Hsa), Rarres2 (Rno)
- pnpla3: implicated via orthology, IEA based on PNPLA3 (Hsa); IEA based on PNPLA3 (Hsa), Pnpla3 (Mmu)
- mhc1-uba13.3: implicated via orthology, IEA based on HFE (Hsa)
- mhc1-uba13.4: implicated via orthology, IEA based on HFE (Hsa)
- mhc1-uba1.2: implicated via orthology, IEA based on HFE (Hsa)
- mhc1-uba16.3 (major histocompatibility complex, class 1, UB alpha chain, subfamily 16, member 3): implicated via orthology, IEA based on HFE (Hsa)
- igf1r (insulin like growth factor 1 receptor): marker via orthology, IEA based on Igf1r (Rno)
- LOC100486737: implicated via orthology, IEA based on Nlrp3 (Mmu)
- actb: implicated via orthology, IEA based on Actb (Rno)
- ca3: marker via orthology, IEA based on Ca3 (Rno)
- ggt1: marker via orthology, IEA based on GGT1 (Hsa)
- mhc1-uba15: implicated via orthology, IEA based on HFE (Hsa)
- LOC105946938: implicated via orthology, IEA based on IL1B (Hsa)
- mhc1-uba7.4: implicated via orthology, IEA based on HFE (Hsa)
- mhc1-uba12: implicated via orthology, IEA based on HFE (Hsa)
- LOC100490728: implicated via orthology, IEA based on HFE (Hsa)
- plin1: implicated via orthology, IEA based on Lsd2 (Dme)
- zmpste24: implicated via orthology, IEA based on STE24 (Sce)
- mhc1-uba6: implicated via orthology, IEA based on HFE (Hsa)
- tnf: marker via orthology, IEA based on TNF (Hsa); IEA based on Tnf (Rno)
- pgrmc1: implicated via orthology, IEA based on Pgrmc1 (Mmu)
- scd: marker via orthology, IEA based on Scd (Rno)
- nlrp12: implicated via orthology, IEA based on Nlrp3 (Mmu)
- mhc1-uaa: implicated via orthology, IEA based on HFE (Hsa)
- phyh: marker via orthology, IEA based on Phyh (Rno)
- azgp1 (provisional) (alpha-2-glycoprotein 1, zinc-binding (provisional)): implicated via orthology, IEA based on HFE (Hsa)
- pon2: marker via orthology, IEA based on Pon2 (Rno)
- fasn: marker via orthology, IEA based on Fasn (Rno)
- il6: marker via orthology, IEA based on IL6 (Hsa)
- mhc1-uba13.2: implicated via orthology, IEA based on HFE (Hsa)
- plin3: implicated via orthology, IEA based on Lsd2 (Dme)
- htr2b: marker via orthology, IEA based on HTR2B (Hsa)
- mhc1-uba16.2 (major histocompatibility complex, class 1, UB alpha chain, subfamily 16 member 2): implicated via orthology, IEA based on HFE (Hsa)
- psmd7: implicated via orthology, IEA based on Rpn8 (Dme)
- mthfr (methylenetetrahydrofolate reductase (NAD(P)H)): implicated via orthology, IEA based on MTHFR (Hsa)
- sidt2: implicated via orthology, IEA based on Sidt2 (Mmu)
- stat3: implicated via orthology, IEA based on Stat3 (Rno)
- abcg5: marker via orthology, IEA based on Abcg5 (Rno)
- ubr1: implicated via orthology, IEA based on Ubr1 (Dme)
- LOC100485927: marker via orthology, IEA based on Tlr2 (Rno)
- gpt2 (glutamic-pyruvate transaminase (alanine aminotransferase) 2): marker via orthology, IEA based on GPT2 (Hsa)
- mhc1-uba4: implicated via orthology, IEA based on HFE (Hsa)
- mhc1-uba7.3: implicated via orthology, IEA based on HFE (Hsa)
- ahcy: implicated via orthology, IEA based on ahcy (Dre)
- il18: marker via orthology, IEA based on IL18 (Hsa), Il18 (Rno); IEA based on IL18 (Hsa)
- abcc3: marker via orthology, IEA based on Abcc3 (Rno)
- LOC100496716: marker via orthology, IEA based on IL18 (Hsa); IEA based on IL18 (Hsa), Il18 (Rno)
- tlr9 (toll like receptor 9): marker via orthology, IEA based on TLR9 (Hsa)
- mhc1-uba16: implicated via orthology, IEA based on HFE (Hsa)
- nqo1: marker via orthology, IEA based on Nqo1 (Rno)

Further genes annotated to more specific terms (43):
cxcl10, sod1, serpinf1, LOC100490663, cd68, birc2, nfkb1, nwd1, nox4, gpbar1, apoa1, XB5857568, bnip3l, timp1, nos2, pck1, cpt1a, LOC100494743, adra2a, atg5, amfr, ripk3l, bpil, irf5, cyp27a1.2,
bpi5, hspa5, bpi, ulk1, cyp27a1.3, cyp7a1, atg12, vwf, acer3, ripk3l.2, mc4r, pdgfrb, sphk2, cxcl9, smad4, cldn1, LOC100494903, cyp27a1

Disease: metabolic dysfunction-associated steatotic liver disease
A steatotic liver disease characterized by at least one of five specified cardiometabolic risk factors and no other discernible cause with normal to no alcohol use. The five cardiometabolic risk factors are: (1) higher than normal body mass index or waist circumference; (2) higher than normal serum glucose or glycated hemoglobin level, or type 2 diabetes; (3) higher than normal blood pressure or hypertensive treatment; (4) higher than normal plasma triglycerides or lipid lowering treatment; and (5) lower than normal plasma high-density lipoprotein cholesterol.
Identifier: DOID:0080208
Synonyms: MAFLD; MASLD; metabolic-associated fatty liver disease; metabolic dysfunction-associated fatty liver disease; metabolic dysfunction-related steatotic liver disease; NAFL
Parent terms: is a steatotic liver disease
Child terms with annotated genes: metabolic dysfunction-associated steatohepatitis (60)
